MEF2B (myocyte enhancer factor 2B) (part 2 of 2)
Homo sapiens, TFLink, small- and large-scale evidence

Targets, continued:
CCDC14, C2orf42, TPM4, HSPB6, ZNF692, MAP7D3, RNF214, EIF2B2, UBTF, MYO9A, NKIRAS1, WNT10A, TTC21B, CA11, PIGBOS1, MAPK14, ACOT13, H2BC21, JADE1, CCL3, NR2C2, DRC2, EXOC2, NMT1, IGKV4-1,
PDCD10, CCDC85C, CCDC15, CCNC, TRAF3IP2, TVP23B, CAMP, MZF1, ZFPM1, RHOBTB3, NMNAT1, DLL4, CS, CDC14A, ZNF84, DNAJC6, MRPS2, UBN1, TTC32, MICOS10, TNFAIP1, GAS7, TRAJ50, MOB3A, RABGGTA,
HEY2, UTP11, ZNF544, WDR90, SLC4A5, SERTAD4, DHFR2, LMBRD1, SUSD6, IGLV8-61, SLC24A4, NOC3L, INTS11, EGF, TOR4A, ITPR2, STK32C, GABARAPL2, TFPT, ALDH9A1, CCP110, RSBN1, SSBP2, ZNF846, GORAB,
WDR27, RNASEH2B, HARS2, PLEKHB2, SHOX2, MAN2A2, ATP5MG, KRI1, PDE8A, ACTB, USP51, TMEM200B, TMEM161B, NEDD8-MDP1, ANAPC16, ZNF419, KAT5, ERLEC1, SULT1A1, EPC1, GSDME, TVP23A, NCOR2, SYF2, REL,
ABCG1, BCAS2, CARD10, IPO13, THRAP3, TTLL1, RPS14, EPB41L4B, ADCY7, NIF3L1, SLX9, EIF1AD, FAM110A, RHEX, EIF4G3, EGFL7, SGCA, UTP18, MRPL53, WIPF2, COP1, SIPA1L3, STS, NGLY1, TMEM273,
CD68, ANKRD28, IGHM, SMG9, CYB561A3, ICE1, AOPEP, CYBC1, GSX1, TRAJ11, TTLL9, PLAUR, AP3S1, EFNA5, CHAF1A, HPS4, SGTA, IMMT, RAD9B, PPEF1, MRPL44, CD40, UCHL3, TMEM51, ASNS,
SETBP1, ARHGAP17, ATP11B, IFT74, GATC, EXD3, SYPL1, PURB, AGA, SOS1, SF1, MPC2, NEK6, IAH1, METTL1, ZNF235, CYRIB, CHEK1, TMX4, GUK1, LRRC1, FIZ1, BEND3, RPL37A, SACK1D,
ACIN1, AREL1, ANKRD24, WHR1, TLE5, SLC30A4, SCN4A, PHF3, CBL, VPREB3, ZMIZ1, RCOR3, SEMA3A, KLHL38, MLF2, TNFSF4, GAPVD1, FRG1, MYO1D, SPRR1B, ZNF644, LASP1, HNRNPF, SPP1, NEDD4L,
IGLV11-55, PDGFD, DCP1B, AP2M1, ANP32A, PANK3, ETV5, CCDC9B, CHCHD5, PPP1R18, PYGO2, KLHL27, ZC3HC1, ZCCHC17, TRIM11, SAAL1, TRIAP1, CPT2, NLRP11, ARL4A, SLC25A51, SLC44A3, HEY1, SEPTIN9, CNPY4,
INO80B, METTL21A, SIRT6, VANGL1, ITFG1, FOXP2, ZNF260, ZC3H10, DEF8, CWC27, TIPARP, LRRC57, GORASP1, KIF22, CALCOCO2, MYH9, MBD2, STRADB, TREML2, MAP3K3, FNDC3A, PRPF6, SH3RF3, ZNF274, KDM6B,
DNAJC8, LEMD3, LSAMP, SYNCRIP, USP6NL, SEPSECS, RSPH1, MED4, POFUT2, RSPH14, ERBB2, CHMP4C, RNF215, ARPC4-TTLL3, ATP5MC2, NOA1, GPR4, VIM, SASS6, ZNF37A, PGK1, SGSH, DPH7, PALM2AKAP2, PHAX,
YJU2, DHRS9, MSMP, TTC19, SAMSN1, STK17A, THAP9, SPESP1, MCPH1, STIM2, GCFC2, NPTN, TOMM20, ZNF829, PTPRD, ELOF1, MIPEP, RUFY1, NFE2L1, RABEP2, KIF26B, RTEL1-TNFRSF6B, USP39, XPNPEP1, GALNT18,
REEP6, ZNRF1, ZNF281, SLC43A3, SECISBP2L, FXYD2, IDH2, WNK2, TMEM33, CACUL1, CTDSPL2, BRPF3, FAR1, TMEM154, FAF2, NEUROG2, ZNF547, PC, GOLGA8M, QSOX2, KCNK1, SPAG7, TOMM70, C6orf62, DDX3Y,
SMIM9, AARSD1, MDH1, SCP2, EPOR, NUF2, CARF, DSE, TTC23L, SLC35B2, TSEN15, BMP3, RPS7, MVB12A, HIBCH, CSTF3, TIMELESS, ZNF26, RESF1, GON4L, CTDP1, POPDC1, MTHFD1, QRSL1, TPD52,
METTL15, SELENOW, ZNF557, NCF2, KLRC4-KLRK1, SLAMF1, ERMARD, ZFYVE26, NUMA1, MASP1, TARS2, ACAP2, H2BC5, WEE1, ACSL3, KANSL3, NFIB, TOR1B, EFHC1, SLC39A13, AP1AR, STON1, RAB31, ZNF443, PARS2,
CHST3, PKM, INTS8, RBM27, GABRR1, LPO, CTNNA1, DENND4A, VNN2, DICER1, B4GALT4, FGR, GIN1, CCDC174, UBE2J1, CUTC, BIRC3, GLIPR1, PRKRIP1, FCRL1, SLC2A9, BCDIN3D, RIPOR1, MICAL1, ENO1,
NEK5, DMAP1, TMEM50B, PACS1, MYL12A, CUL7, CDKN2AIP, UBALD1, SAPCD2, MROH8, SCAMP1, TRIR, TWNK, EIPR1, RAPGEF5, MRPL54, LSM7, KLK15, MYO6, TMA16, ABCA3, NDUFC1, ARAP1, ALG1, LNP1,
KCNN1, PIK3C2B, NCKAP5L, MTMR2, APEX1, NSMCE3, HLA-C, ZBTB4, DENND6A, AKR1B1, THOC6, KLF11, TIMM29, AARS2, CCR6, HROB, BRI3BP, MAP7D1, PIAS4, PIP5KL1, STAM2, TMEM208, ERAP2, CORO6, CYB5B,
PHF21A, SMAD5, COX11, SF3A3, BLM, PCNP, ADCK2, GPR107, MYL6, SUPT7L, SVOP, TLCD3B, CCDC141, DLEU1, TREX1, MYO15A, LILRA4, NUDT3, MEOX1, TNFRSF10B, PCNA, AURKA, PPT2, CDK6, PTPRO,
NDRG1, GLOD4, TSC22D2, DDX55, IFITM1, VPS52, RBM4, CAPN10, CDKN2C, PHTF1, TRMT2A, ANKRD36B, DDN, TSC22D4, MYLK, ATXN7L3B, CRIP3, MED13, TTC9C, LAMTOR2, PTPN2, SDR16C5, IGLV3-12, IL17C, MARCHF8,
BAZ2A, SEMA6A, IPO11, SPNS1, RPS6KB1, CHST7, PRKAB2, RAB40C, WDR54, SYNGR4, RIN2, RCAN2, ZNF717, EEF1B2, CYP2E1, PSMD10, FAM107B, RIN1, VAPA, RAB11A, ADAM15, PCGF2, ING3, RNF150, HDAC5,
PGGT1B, RNF44, FUBP1, MAGEF1, POLR2M, CRK, IFRD1, ISY1, CTTNBP2, ZNF721, RRAGB, RIOK1, PARPBP, ARHGEF2, ROGDI, UBE2F-SCLY, MAPKBP1, EEF1AKMT4-ECE2, LETMD1, MAD2L1BP, RND1, COQ7, MKRN1, POLR2L, CCDC102B,
B3GNT7, TFRC, ATP5F1B, COX14, WDR3, FUNDC1, ANGPTL6, RGS20, C11orf98, LRP3, GPRC5D, PFN2, TRIM37, ZNF195, SH3KBP1, ZNF212, CABLES1, TKFC, RGS19, ZSCAN12, INPP4A, PLEK, DCLRE1A, ZNF227, MRPL13,
LRCH3, SMAD9, RPL10, SRFBP1, IKZF3, SLC35H1, SARAF, ZFYVE1, IGHV1-18, NXN, CDK10, VPS50, MACROH2A1, ILF3, SP2, IER3IP1, EVA1C, HLA-A, SLC2A11, KDM1A, CSRNP3, POM121C, SRCAP, MILR1, FBXO45,
CASTOR3P, ZNF831, KMT2A, HSPE1, PCNX4, CBX3, RYR3, HARS1, TLCD1, RBIS, OARD1, STAT6, MZB1, CFAP298, NRXN2, ATG4B, SLC9A8, ACP1, PMEPA1, KMT2C, MPHOSPH10, BRMS1L, GZF1, PTPRC, OGT,
EEF2, GRPEL2, COL17A1, A2M, DUSP6, SLC6A16, COX7A2, ZFP30, MRPL43, RFXANK, COQ8B, FANK1, CRLF2, ARMC6, GALC, ASPHD2, CFAP20, CEP126, DOK2, ATXN7L2, UBE2T, DNAAF11, HIRA, ASNSD1, SHROOM3,
VPS33B, NVL, TPP1, MED27, TLE3, ADORA2A, SIPA1L1, ZNF699, TUT7, USP13, REXO2, MOB1A, TECR, ZNF71, METTL25, CELF6, TAF1A, MRPS31, CD37, NCF4, UQCC1, XRRA1, RER1, TRIM13, CKB,
FYTTD1, CHST11, TSC22D1, ADARB2, IGF2BP3, DSTYK, TAX1BP1, PYURF, APOBEC3C, AUNIP, ZPBP, NFKBIL1, LXN, ZBBX, PTTG1IP, TMC1, RNF113A, KIAA1958, TNFSF15, BTBD10, COLGALT1, GNAS, SLAMF8, BIN2, DDX28,
RFC1, PROSER3, OTUD3, AIG1, PRKDC, GOLPH3, CACNA2D4, DUSP12, GPCPD1, TNPO3, ADPGK, ZBTB41, KLC1, DERA, ACRBP, ZNF385A, MLEC, TOGARAM1, HEXIM1, SERPINE2, DLL1, ITGAL, DPH6, CD27, TYSND1,
PDLIM5, DAB1, ANAPC5, PLCXD2, CEP135, UQCC5, ADISSP, CAAP1, SNAP23, GNAI2, BABAM2, SNRPD2, PAF1, MAZ, EXOSC3, STAT5A, TMEM216, PITPNB, PTK6, CCDC117, SMARCD3, DPH3, ACLY, TM6SF1, MICAL3,
STK17B, WDR19, ZNF839, USP47, IDE, STRN, CFAP58, H2BC26, CEPT1, PRDX3, MCOLN2, TSEN2, LMO2, MAFA, MRTFB, CDKAL1, SKIC3, ZDHHC7, EZH2, VPS51, NMT2, SLC25A40, DNM1, FHIP1A, GPBP1,
NFAT5, GSPT2, NBN, NOL11, CSTPP1, MKLN1, SMARCC2, CCDC47, KIFC3, ALKBH3, LOC645967, GPR19, LRRC49, BAG1, HOMER1, HSPE1-MOB4, FH, KDM5D, GPN3, IPO7, BRSK1, PEAK1, NFATC1, SULT6B1, UFSP2,
NEIL1, MACROD1, SAP30BP, TTLL13, ZNF790, DNMT1, ZNF502, DYNC2I1, HDAC8, GNAT2, DTWD1, DZIP3, SLAIN1, PRKCI, ITSN1, RNASET2, TNNC1, DIP2B, ZSWIM5, HMG20A, EFCAB5, DHPS, MYOZ1, UBXN1, CITED2,
TRIM25, PIGM, MYADM, C19orf53, PPP2R5A, IFI30, DNAJC24, SEC11C, BUB1B, BTD, SIRT1, ACHE, MRPS25, OFD1, ZNF16, PHLDB2, ADGRE5, TBP, UBE2E3, TMBIM4, MS4A14, GAPT, GRAMD4, SEC14L1, ZNF771,
BORCS7, ARHGEF9, ENAM, RGS13, DENND3, SHB, PRR5, PARP10, ARHGAP25, OAT, STN1, TLK1, STEEP1, ZP3, KIF3B, KCNMB2, FAM8A1, ARMH4, SNRNP35, DIAPH2, ADAM28, ZNF585B, THBS3, TP53RK, RBM47,
FCRL3, CFAP61, ANKRD33B, POLE3, LDHB, TAS2R39, DVL3, WNT2B, IGFL4, TPX2, RGS14, CRNKL1, ANG, COX8A, NUP58, DHDDS, FDFT1, TAGLN2, TM9SF2, SPIB, RAP1A, LMNA, ISG20, ZNF217, ZNF836,
WDR45, MRTO4, FER, STK24, UPP1, SRSF3, VPS9D1, CCDC34, ACOT2, ATRX, HSPB8, PPP2R1A, LRRC26, MMACHC, LST1, FRAT1, RTN4, MYO15B, CTPS2, RFX1, TNFRSF14, ATG13, EVI2A, SNX11, SH2D3C,
INTS4, ANP32E, PFDN4, LPAR5, SMTNL1, ZNF367, RPTOR, NOP56, RAP1GAP2, AMOTL1, GMPR2, RTTN, DTYMK, KLHL24, ZNF570, GOLGA8A, MRPL11, SRSF6, CALM1, ZSCAN31, SIK3, AKNA, CHRNA5, TUBB4B, ALKBH6,
HNRNPD, SLC35G1, LSM14A, ATAD5, ESYT1, CRIPT, RNF168, FABP3, EFNA1, COL12A1, PFDN1, MGAT1, PYROXD1, SMIM24, VAMP7, POLR2J3, IGKV1OR2-108, TMEM259, ITGA3, SMARCA2, NFKBID, VTI1A, PDGFRL, ZNF646, METTL17,
ADGRL2, ACTR3C, WFDC3, AGO3, ENDOG, ANK3, ERG28, CIRSR, EBNA1BP2, HSBP1, TMC6, FOXK1, TACC1, JMJD8, NXF1, GALM, TACSTD2, BPNT1, TLE4, ST20, CREB3, PPP1R15A, FXYD1, CREBZF, RANBP2,
PEX39, FBXO16, CIB2, GRAMD1B, SON, KPNA6, FRS3, RGMA, UTRN, COG3, CCDC124, ZSCAN5A, DPYSL2, ATP6V1G2, CCDC107, AP1S3, RBBP4, STX16, USP16, C1RL, USP40, TEX22, CENPC, PIH1D1, MPV17,
SMIM29, EFCAB6, C20orf96, TOM1L2, HERC3, EFHB, SLC44A1, PSMC6, NRDC, PTGER4, TRAPPC13, OAS2, MAST4, ZNF432, CSNK1G2, PLEKHA2, SAMD4B, PEF1, LBR, MED26, ITGAV, EGR1, TMEM140, PRDM11, SDAD1,
LIN28B, NOTCH1, VWA7, GGCX, ALG14, SIRPB1, AP2A2, MBTPS1, COX5A, UBE2E2, ALDH5A1, MEIS1, BLOC1S2, USP25, UNC119, FAM111B, NEURL3, CCDC69, TIPRL, CLEC16A, PAXBP1, SHROOM1, APPL1, ARFRP1, CD48,
SLC4A7, FAM76B, HSPB1, CLUL1, TEF, TP53BP1, RIOK2, CD9, SCML4, SERBP1, IL23A, PDZD11, CALHM4, CHMP4A, S100A4, IFT20, SYTL1, TCTN1, NRP1, DOCK10, TMEM123, VPS13D, DNAJB1, RILPL2, GADL1,
TSFM, ZC3H18, IFT52, SF3B6, BCS1L, WASL, UQCR10, AKIRIN2, ZFP42, PBX1, PLK4, FYB1, SAYSD1, FLOT2, MACROD2, EXOSC1, INTS1, TRAJ35, KMT2B, HOXC4, WDR41, OSGEP, CIAO2B, TMEM62, PRPSAP2,
WDR62, UCP2, ACAD11, TGM2, GTSF1, KLF6, ABHD16A, HERPUD1, LEF1, ATXN1, AGFG1, RNF144B, IFNG, CAGE1, NCAPD2, NME2, PLXNC1, FRS2, FOXP1, MED1, FDPS, PLAC8, CCDC74A, WDR13, BPHL,
XPC, B4GALT1, TBC1D17, UPK3BL1, EFHD2, SARM1, DYNLT2, ZDHHC2, NACA, MMEL1, SASH1, AGL, WDR44, SKAP2, CCDC24, DDX3X, PFKP, ZC3H6, FERMT2, CHPF, TMX2, C12orf76, PTPN18, ZFP91, C14orf119,
PASK, ATP6V1E2, ARPC4, MICU2, GPRC5A, RAB1A, OSGEPL1, PHF5A, VKORC1, RBPJ, PNRC2, CLMP, ZACN, GLRX5, NR2F6, MEF2A, NRDE2, HRAS, NFKBIE, SLC25A23, KLF13, MYL6B, IRF2, ARHGEF37, ARL15,
RPS4X, ITPRIP, HHAT, PCF11, RETREG1, CCT4, AP3M2, TSSC4, RNF167, PDCL, MATCAP2, XPO1, UBR5, CRACD, CREB3L4, TTI2, RREB1, CCPG1, CUZD1, DACT3, ADAP1, SIDT2, CTSA, LIMS1, TATDN3,
EI24, ZNF45, LAMA4, SLC7A2, ITGA7, SLC27A1, EGLN1, WRAP53, MED10, WDPCP, KRCC1, POLR3D, STMN1, TM2D1, CAMK2G, MRPS27, NCBP2AS2, ACSL1, SENP1, HIVEP1, PHKG1, EFCAB7, NEMP2, OR6X1, ZMPSTE24,
TUT4, DTNB, KIF4A, ARHGAP44, DGAT2L6, ATP5MF-PTCD1, IL21R, PSMB6, ADAMTS6, SUCLG2, MAD2L2, RANBP3L, PIEZO1, OXSM, ZNF224, TSTD1, RERE, BCL7B, TTC8, RUBCN, HAPSTR1, VPS72, BLOC1S3, EIF4A3, WWOX,
SRM, ZKSCAN7, LYPLA2, ICE2, TTC27, SRRM5, DCUN1D1, SPRED1, PSMD9, NUP205, NANS, AKTIP, CNOT10, ZNF101, SLC16A6, GET4, DHX29, ANKRD54, FADD, HHEX, EPM2AIP1, GRAP2, TMEM63A, LRRC40, DNAH14,
SRPRA, WWP1, SIPA1, COX7B, PFDN5, KPNA4, SFN, FCRL6, VPS29, MPZ, MFHAS1, RBMS3, TRAJ47, ZNF91, HSPB3, CCDC32, C17orf100, TRA2B, PIPOX, TRAJ43, DALRD3, XRCC5, CCNH, UBE2L3, SLC48A1,
LY6G5C, ANGPTL3, TFAM, RETSAT, THG1L, PDIA5, SLC25A29, YBX3, NDUFAF6, GSG1, BAP18, CDC27, SIAH2, ERCC1, PLBD2, PLEKHB1, UBE2L5, PRDM2, CACNA1A, CCDC187, AIDA, POLR3GL, METTL13, OGA, SPECC1,
UBE2O, AP3S2, NUP210, KIAA1586, ATG4A, XRCC4, RNF115, NCOA7, HOXB7, ARHGAP42, HERC1, MAPK4, RIGI, SGPP2, MYL11, RASGRP4, RABGEF1, POLG2, MARS1, PYGB, VSIG10, SORBS3, DVL2, GAD1, GPATCH8,
SLC1A4, HMGA1, RNPC3, EMG1, ZNF584, SKA2, HIP1, ADAP2, PAMR1, PRRT2, PYCR2, RELB, CD38, MORN1, PAPOLG, MYO1G, CCDC71L, GCSAM, CENPF, VMP1, RAPGEF6, EIF4G2, ZNF510, ZNF808, ARF3,
DENND2A, FBXO8, TOX2, FKBP1A, IGFLR1, CDKL3, CCDC97, MIR9-1HG, DNM2, CISD2, CCNE2, NBPF14, EEF2KMT, EPB41L1, TRAIP, PDS5A, C4orf51, SLC39A9, DNAL1, EIF4E2, ST3GAL5, SYCE2, TMEM267, ZNF383, ITGA1,
MADD, TAF15, CHMP1B, NAA50, SELENOI, DCUN1D3, SSR3, NTNG1, YKT6, ABCB8, YIPF3, PWWP3A, USP9X, SWAP70, BCL2A1, ADD1, VPS33A, VLDLR, SMIM20, SNX10, AMDHD2, EGR4, TP53TG5, KRTAP4-12, MBLAC1,
CD4, AHRR, PIGL, RPRD1B, PNO1, ACOXL, CKAP2, GALNT10, ST7, CCDC126, TMBIM1, EDC4, SFMBT1, CCT2, RFX2, NQO2, CUL3, CCM2, EPG5, PMM2, SPRED2, ERMAP, METTL16, PSMA6, ZNF609,
YAP1, MPHOSPH6, ISL2, LMF1, MCRIP2, GBA1, ULK3, IGHV7-81, ATP2A2, LPXN, TRAPPC12, ZC3H13, CPNE5, EVI2B, TLR5, PIP4K2A, ASPH, GALE, FBXL6, SFSWAP, BCL2L11, LZTR1, PRRC2B, NCOR1, CAPRIN1,
GART, CLK1, SRI, LRWD1, OCC1, DNTTIP2, TRDMT1, ZNF614, ZNF532, CRY1, C22orf46P, UPF1, MFNG, ABCD1, BRF2, NLRP3, MRPL3, ABCA7, IRAG2, CX3CR1, NEMP1, ATF6, DGKG, SBDS, ADSS1,
MPEG1, BEGAIN, DYNC1I2, SUSD1, CAMK2D, LIMCH1, ZNF827, MS4A4A, PSTK, STAMBPL1, IFT80, OXA1L, CDK14, NUP43, TMEM109, MRPL40, CFLAR, CRYM, NR6A1, KLHDC4, SFT2D2, NDUFA12, UBR7, GJA3, TAOK1,
VASP, TMEM167A, CRTC3, ALOXE3, PDE6D, ASB2, ETFA, ABHD4, DZANK1, ZNF675, C17orf75, SPRY1, LEMD2, ECM2, CALM2, CORO7, CENPM, MKKS, PLCG2, PELI3, OAZ3, PSMB9, NDUFAF5, CHKA, DNPEP,
UBN2, C6orf141, HSPA1B, TRIM55, RFX5, MAP3K7CL, SMYD4, B9D2, TLCD5, VPS11, KHDC1, PBDC1, ARPC2, MRPL39, NCKAP1, SLC2A12, CEBPG, TCIM, TNFRSF12A, PAX5, GPR137C, ZNF787, DENND5B, CLPTM1L, CACYBP,
LILRB4, DBNDD2, CTU1, PALLD, TES, ST3GAL1, IL7, ITPR1, ING5, CATSPERD, MXI1, MYL4, TESK2, LACTB, ZSWIM6, LRRC8C, TLR4, LRP11, ARL4C, SHF, H2AC4, BTLA, SEMA4D, MINDY3, SESN3,
IPPK, SUPV3L1, UBQLN1, WAS, ASB3, FKBP3, SMIM14, DYM, KAT2B, EEIG2, MAP2K2, HELZ2, NCOA3, GAS2L1, ATG3, IFIT2, SAV1, NLRP4, ELP3, CIZ1, ANKRD65, CFAP54, APOBEC3D, DENND2B, RNF216,
NUDT9, PIGT, SHISA5, CLP1, ELF2, DDX42, SLC16A11, ZNF106, RNF111, PPFIBP2, LIMD2, TRPS1, CDC23, CDKN2A, FSIP1, RAB27A, ZFAND1, CTBP1, RPL36A, GCA, TSC1, TBC1D5, BLZF1, DEPP1, PPP1R16B,
RNF19A, TECPR1, SNTB2, WDR81, SEC23IP, UBAP2, ARHGAP9, PKHD1L1, SETD5, PRMT5, YTHDC1, DDX49, SUGP2, AGBL3, TM9SF1, ZMYM1, DDX4, MAK, DESI1, VIRMA, KCNQ2, CROCC, SPAG8, SNX22, MCM3AP,
SLC17A5, SH3BGRL, CCDC28A, CCDC6, IL10RB, DHX9, SVBP, MBD6, SLC37A3, MBNL3, NRROS, ALKBH5, SIT1, SART1, SPATA2, IPO4, PLEKHF1, MAPK10, MYRF, SIRAL2, PXMP2, RPL7, SPIDR, RUNDC1, SLC52A2,
PALD1, TSPYL1, RBAK-RBAKDN, NAPA, NRXN3, MYBL1, SYTL2, HSPA4L, EIF2S1, SNRNP27, CPSF3, CINP, IGKC, EEFSEC, TAF8, DIDO1, SYVN1, PHC2, COG2, RGS9, AJUBA, COQ3, PKN2, DLST, RTCB,
IFI35, EPRS1, THAP5, CMTR1, SLC25A45, CIITA, TBCD, RASSF1, LLPH, SLC4A1AP, TGFB2, DONSON, MORC3, TTC24, HILPDA, XKRX, KMT2E, FOXJ3, DGUOK, CCBE1, TNS3, MOSMO, CNOT1, OSTF1, DLL3,
CREB5, SYNPO2L, RNF38, TCP1, BLOC1S5, COCH, HNRNPA2B1, MTPAP, UGP2, LMNB1, TNC, BRCA1, FAM174C, ZNF3, ACOX3, TMEM41B, ARFGAP2, SDR39U1, DIPK1A, DNAJC13, ZBED2, NCBP2, MSI2, TNPO1, MAPK6,
FANCL, ZNF335, SFTA2, ANKMY1, INIP, TM2D3, ZNF567, ANKIB1, CASP2, ASAP3, TRAJ9, BICD1, ZFAND5, DDX5, BTG2, ANXA9, DMD, CHD8, SPINK4, TXLNB, TNS1, SRSF7, ACADSB, CDYL, OAZ1,
PELP1, FBXO22, RPS6KA1, UTP3, GJC1, ZNF280D, GGA1, SLC39A8, ELMO2, RPS6KA3, EIF4ENIF1, MON2, FAM227B, ZBP1, SDC3, RGS1, ZNF337, PRPF18, LEPR, SEC24A, BCL7A, WDR36, SPTLC2, RAB43, SLC25A44,
NUDCD3, REPIN1, COBLL1, ATP13A4, MNAT1, FGD6, KPNA1, HNRNPA3, MIGA2, ACTL6A, SRP19, BATF3, SMC3, PDLIM2, MARCHF7, SENP8, PECAM1, CFL2, BFAR, GSTCD, ABHD17A, C9orf43, WDR43, ANLN, TMEM87A,
IGLV3-9, SAMD10, KPTN, HOXA5, GPATCH2L, AHCYL2, SLC6A6, ITGB5, GATAD1, VMA21, EGR3, EME2, AAK1, RLIM, RDM1, AK6, NBEAL2, ISG15, ACTMAP, PDE12, HNRNPUL1, BCL11A, GPRC5C, EBI3, ARHGDIB,
HEXB, C15orf61, CEBPE, NKX2-3, IGHV2-70, DST, SERPINH1, MCMBP, HIGD2B, FBXW2, CROT, SPATS2, TRIOBP, DYNLL1, NSUN5, TMED1, CATSPERE, ZNF514, ESF1, PRRT1, ST7L, CDT1, DR1, CDS2, TK2,
TRAV14DV4, RSAD1, NDEL1, POLQ, ASXL3, ZNF596, RNH1, LMOD1, ZFP36L1, CHMP5, RPS27, PEX11B, COPS7B, STRBP, YWHAE, LYRM4, ABHD12, MRPL1, RPS11, H2BC11, GLT1D1, HEG1, SEPTIN7, DIAPH1, HMGXB3,
ITGB1BP1, CD53, SART3, TRAC, USP8, EDARADD, SLC25A22, BPGM, USP4, VEPH1, FXYD5, IWS1, TLE6, ATXN7, ING1, TRAPPC9, BORCS8, PTCD2, NEDD9, TXNL1, IRF2BP2, MCM4, GDAP1, KIAA0408, DHX58,
CGB2, SERTAD2, KNTC1, SLC4A8, AS3MT, LCMT1, SMCO4, SQSTM1, CIAO3, METTL3, TRAJ12, DCDC2B, KHDRBS1, PHACTR3, AP3D1, CASP5, ATP5PF, WDR77, PPP1CB, MPPED2, COG7, ZNF207, UTS2B, SLC25A11, ANXA2R,
STXBP4, LRBA, ASPSCR1, PLEC, NCALD, WDR91, TMEM117, AMOTL2, BFSP2, TRAV36DV7, SLC26A11, RAB36, ZC3H12A, S1PR4, HEATR6, UFC1, FCMR, TUBGCP5, NKAIN4, SNX6, CYP46A1, ZNF581, TOMM6, STX6, PER2,
COX4I2, FGL2, ARHGAP31, NEDD8, ANTXR2, NRBP2, INKA2, DNAJA4, RHOC, SSBP4, C12orf57, RIMS2, MAD1L1, ENPEP, SH3BGRL3, FCER2, PIERCE1, POLR2A, BUD13, POLD4, MRTFA, CABLES2, PANX1, TASOR2, HTRA2,
JAM2, ARPC5, DDX17, MST1, MRPS22, SIGIRR, PPAN, FCRL4, ANKRD17, PER1, TEX53, MRRF, PLAU, ADGRF3, HMGN5, BUB1, L3MBTL3, IGLV7-46, COMMD8, TMEM41A, BCL2L13, WDR53, RPL23, STIM1, BYSL,
CORO1B, TNPO2, TEX10, RECQL5, UPF3B, DNAJC27, VPS25, DNAJC4, CERT1, EIF3A, DGKE, PPP1R21, CCNG2, CWF19L1, RFTN1, ZNF2, PGAM5, ADGRL1, ATG5, ATP6V1C1, RPL18, C2CD5, COQ5, ZGRF1, IGF1,
MAPK1IP1L, NFKB2, PSPH, CD28, INTS7, DNAJC19, NUP54, MSX1, KANK1, GRB2, PPME1, IFT38, MRPL27, IGLL5, TMED8, RASGRP1, PKP2, WAC, SDHAF3, ZNF639, BBS5, YBX1, NEURL1, BAMBI, TTYH3,
IFT57, IVD, SKIL, ZNF19, THNSL2, TCF19, JMJD4, IFT88, RRM2B, NSUN6, RUNX3, PSMB7, AMN1, PHF23, GNE, POP4, MS4A6A, SMARCB1, DRAM1, PPIP5K2, ARMC9, SETDB1, CA13, RPL32, MECOM,
SAMD11, CNR2, POLR2K, CARHSP1, AP3B1, PPIL2, ANXA11, ZNF461, BAG5, DNAJB5, ANK2, SNRPD1, IDH1, NIPA1, SEPHS1, HAMP, PTPRR, ZBED4, FAM174B, RPS24, TRAPPC10, GRK6, EIF3F, ZNF318, SEMA4C,
SLC12A8, PPP2R5B, NDUFB9, ZNF398, TUBB, HBP1, USP31, PIK3R1, FRMD8, PPFIA3, ACACA, KMT5A, SHKBP1, ZNF524, COPB1, GPR33, GABBR2, RPL11, DCAF5, PKN3, WBP4, XDH, NYAP1, MAIP1, DBNDD1,
FSD2, LRRC8D, KAZALD1, RAC1, EIF4A2, TYW1, ZNF501, LAT2, USE1, TCEANC, FBLN7, ARHGEF12, TRAF1, OXTR, ACOT8, RABGAP1L, CIPC, UVRAG, HDAC7, TIGD2, HNRNPUL2-BSCL2, TAF6, FAM32A, SLC38A1, PDE4A,
EIF1B, ZNF785, ODR4, BAALC, SPATS2L, TAF13, ZBTB21, CNPY3, DPPA2, SLCO3A1, ZNF652, CCL17, LDLRAD3, ARL6IP4, RSRP1, ASH2L, ASCC1, OTUD5, ZNF391, TRIM4, FAM133B, OSBPL10, DRC4, VIPAS39, GMFB,
THTPA, HLA-DRA, EIF2B1, UTP25, LYRM2, PHB2, MACO1, COX20, DUS1L, CCDC102A, TAP2, URM1, GRK4, MTHFD1L, C19orf38, PPCDC, DNAJB12, CHMP2B, NDUFS5, MTA2, TAGAP, PRDX1, NR1D2, SOCS5, PRXL2B,
CELF1, C15orf62, SET, WDFY1, ZFAND6, ACVR1, SKP2, CDCA2, MPZL1, TGS1, SGK1, TNNI1, TOR1AIP1, ITGAD, MRPS18C, HMCN1, ZNF879, MRPL30, STAG3, EHD1, MPRIP, NSUN4, CNBD2, KIF2A, PSMA8,
TNNI3K, VDAC1, POR, MED19, FAT3, SUSD3, SMTN, ITGA11, CCT3, MMS22L, MMP2, CFAP251, TACO1, AFF1, P4HB, THUMPD3, TIGD1, CCT8, FRMD3, CAMTA1, PIAS3, PCLAF, C1orf159, HUWE1, BRWD1,
NUP62, MFSD6, HADHA, ATP7A, REPS1, BTNL9, RGS5, C1orf74, PSIP1, ZBTB40, MICALL1, WDFY3, MRPL18, IDUA, MAST2, AMPD2, BFSP1, NLRC5, ZNHIT3, SCARF1, CCDC66, NHP2, TNFRSF18, OXR1, PATL1,
BMF, SF3B1, PDZRN3, SLC25A18, SSBP3, ZFAT, SETD7, ELOC, ZNF136, CYCS, RCAN1, ARL5B, ADORA3, OTUD4, PNPT1, TMEM132E, AKAP1, IGLV5-45, OGFRL1, MOB1B, TM9SF4, BCL9L, SLC25A16, TRIM34, ADPRHL1,
SLC25A3, CHD3, FAAP20, ITGB3BP, ELMOD3, GAB1, DRAP1, C19orf48P, KIAA2013, DYRK3, KIFC1, LRRC14B, HR, LYN, SPRR2A, H6PD, XKR9, CARINH, CDCA3, NAGPA, KLLN, NAF1, HIF1AN, PPP1R12A, TRMT13,
NHLRC2, HTR5A, ZNF233, PLOD2, PML, CHSY1, TCTN3, CDC42EP3, ARHGAP11B, LUC7L2, LIME1, TRAJ21, CGRRF1, CA8, VPS26A, XPR1, LEO1, LGI1, DHRS3, GUSB, TPCN1, CDC40, PPP5C, AK7, SLC6A8,
NAGK, PRKCSH, TYW5, CEP63, RPS29, TPR, MCCC1, TBC1D2B, OR2I1, SPRY2, SUPT4H1, MKS1, PELI2, RNASE11, COPS7A, TAMM41, CRY2, NME6, ANKRD44, NAALAD2, PCDHGA12, EIF4G1, PIGC, BARD1, RICTOR,
CCDC169, KSR1, CD226, TMA7, PBLD, CCDC42, CENPS-CORT, IQGAP2, RFC2, HEATR3, ALPK1, MME, SYK, ZNF12, CIAO1, SYT8, MRPS34, RHOG, LRRC27, NUP42, DHODH, CD1D, CBY2, ATP1A1, MCM7,
NUDT7, TRIB1, SLC29A1, SOCS1, PRKCH, TEC, AJM1, FOS, KATNBL1, SMG1, XYLT1, UIMC1, PSMB10, INTS9, RPH3AL, RARA, C5AR2, SMC1A, BCAP29, LARP1B, MEF2D, MTMR14, CMSS1, SLC29A2, NFKB1,
XTBD1, GEMIN6, P2RY8, PNPLA4, TLL2, PARVG, TUBE1, SREK1IP1, RPS18, RTN4IP1, KRTAP29-1, SCD, CEP97, PLEKHA4, CLIC1, TGFBI, KHSRP, TYW3, PTK2B, ATP5PB, TAF11, TNIP2, HACE1, WASHC5, CES2,
RHBDF2, EMSY, DEUP1, ZNF559, INTS14, NEU4, PPM1K, FCF1, MSL2, HDAC2, ASB16, EOLA2, CHST8, RXRA, EXOSC9, URGCP, ARHGAP11A, HDAC3, TJP3, C1QTNF7, ZBED5, OPRL1, AP1S1, EHMT1, THOC2,
MAP4, ENPP3, METTL26, RAD51AP1, POLG, TLR7, KCTD16, RAB3D, SPON2, PPP3R1, NDC1, EVL, RAC2, DAB2IP, FPR1, CDK5RAP1, ZBTB35, SPSB4, ZNF219, WASF1, ZNF350, ATAD1, CCDC57, CPSF6, TRPM8,
RBM25, IFI6, PNPLA8, RPL17, SH3BGR, NOXA1, TDP1, ATF7-NPFF, DUSP2, PRKG1, SLFN11, DCUN1D4, KCNAB2, ERO1A, TAS1R3, SESN1, ANKLE2, NRG4, ITGAE, SIRT5, POLR3E, TCP11L2, TRAFD1, GNG2, CES1,
VPS53, NDUFS1, MAN1A2, RPS15A, TSLIG3A, CLCN6, OPN3, CLCN4, ALG10, HNRNPK, CLDN6, MT-ND4, MDP1, BTG1, CHIT1, HSPBP1, NDUFAF3, STX7, BCAR3, C16orf54, DDB2, PDCD4, MACC1, ERH, LONRF1,
PRIM1, ANKRD12, GDF5, IFIT3, SMPD4, IDH3B, CBX5, RUVBL1, PSMF1, RAG1, CYP26A1, TSPAN5, TCP11L1, TRAJ27, SLFN12L, SELPLG, AUTS2, PANK4, CIART, NSFL1C, FARS2, FNTB, TNFRSF17, ICAM5, CBFA2T3,
MRPL9, GTPBP2, TAPT1, SETD1B, ZNF160, TUFM, APRT, MANSC1, NKAPD1, NGRN, CENPS, SALL4, ODC1, SEMA3E, BRWD3, SMCHD1, ICAM1, CEP295, PICALM, PIK3IP1, SH3GLB1, GPR160, TTC3, PRELID3A, PTCD1,
ERRFI1, ALCAM, ABCA9, UNC45A, PPHLN1, TNFSF8, ASF1A, QTGAL, TRMT10C, TMEM168, DCTN4, TNFRSF13C, ABRAXAS2, COPS8, EIF2B4, SHC4, SLC66A2, ZC3H12D, SRPK2, B3GALT6, EIF3L, PARG, SLC25A37, ZNF793, SLC38A2,
FZD2, RAI14, UGT8, ASMTL, MDH2, TIAM2, MCOLN1, MAP3K14, TSLIG3B, TMX3, TIGD6, VOPP1, MTRR, DYNC2H1, SOHLH2, ZNF407, IKBIP, TOMM40, PPP1R12C, APOL6, FAM167A, FCGR2A, UNC13D, PDCD6, YWHAQ,
ELK3, EDDM3B, SZRD1, DUSP14, P2RY11, ASB10, CALHM5, DIS3L2, ACBD6, MDS2, PANK1, ZNF473, ZNF780B, ZNF804A, TMEM209, GNAI3, PRDM15, HMOX2, ADTRP, ART5, KPNB1, EXOC8, TRIO, YES1, ETFBKMT,
MLLT6, ZNF165, MTX1, CXXC1, TMT1A, PSME3IP1, FOXN2, KDM3A, SRD5A3, RBBP6, ZNF143, CORO1C, HNF1B, RMDN1, PARN, RIIAD1, GPR137B, MRPS16, CIAPIN1, KATNB1, SYT5, RRAGD, CMC1, FCHSD2, CCDC88C,
RHOH, DNAJB6, SUN1, WWTR1, MIS18A, TNFAIP3, KRIT1, MTERF1, MTUS1, SCAMP2, KCNJ5-AS1, P2RY14, GDA, TRGV9, TLNRD1, SETD2, NFKBIA, ABI2, ZNF688, UEVLD, FAN1, VWA8, SMG6, TMEM260, CUL4A,
PPP1R11, TCF3, FNBP4, ETV1, PNKD, CTSC, HACL1, MAMSTR, ELP2, GTF2A2, CFAP52, TMPRSS15, LRRC74B, H2AC12, FAM174A, SLX4IP, PIGB, SFT2D1, POLE, GALNT3, KIF20B, HSD17B6, IGLV4-69, OBSCN, SLC30A6,
SNAI2, NAB1, ATP2C1, RBM26, DAG1, TLR1, PTPN4, INSR, KCTD14, KDM2B, IFIT1, PLAAT4, MFSD11, GNB2, CXCR5, ACKR4, MPLKIP, SCUBE2, BACH1, MRFAP1, TRAJ20, CHD6, SDCBP2, YIPF5, MX1,
MTRES1, BMS1, NUP62CL, LTA4H, INAVA, VMA12, CCL28, HMGB1, B4GALT6, MCF2L, LY86, TRPV2, FAF1, RPL37, MTRFR, DOP1A, PLPP3, E2F5, VPS13B, POLR1C, SUPT5H, TCF7L1, TBC1D13, GOLGA1, ZNF234,
RNF8, ENTR1, NSUN3, ZNF880, GTF2H4, DYNLT2B, YRDC, NUGGC, KBTBD2, INTS5, BAD, TMEM143, CHRNA6, RAD51AP2, HM13, FOLR2, RAPGEF3, MTBP, FANCM, ZNF621, NMD3, STK11, TBX3, RPS4Y1, ELF1,
MRPS23, POLRMT, TBC1D10B, COQ9, SMC4, ZNHIT6, STYXL1, TRABD, DENND4B, RPL3, MAPRE2, PGBD4, HSD17B11, LYRM1, SEMA3C, CMIP, CSNK2B, FBXL17, EPS15, CCNB1IP1, ARF6, MISFA, ASDURF, AAMDC, CCDC91,
DYNC2I2, H3-3A, TFB2M, ALPL, HOMEZ, ETFRF1, DDX23, TAPBP, H2BC14, WDR93, CAMTA2, LMAN2L, ZBTB1, CYTH4, SIAH1, ZNF70, HOXD11, PHACTR1, RSL24D1, LRRC41, UNC93B1, GGA3, HNRNPDL, ITPKB, PRR12,
ZZEF1, SKIC2, IER2, TBC1D16, PRSS2, MIS18BP1, TRIM59, CHERP, GARNL3, TRIM7, EBAG9, SBNO2, KCNQ5, MGLL, IFNA2, VAV3, TMEM67, SLC16A13, RPL13A, N4BP2L2, EDA2R, CCDC122, IFT140, CEP72, ENDOU,
FBXO36, CRADD, NUTM1, ZNF57, SF3B2, PLEKHO1, MIS12, SPATA13, DBF4, DPYD, HMGXB4, POU2F2, CSRP1, MAPK12, USP22, FAM117B, SYS1, RAB11FIP3, CTDSP1, TBL1XR1, CHD9, PTK2, TBC1D8, CD22, DENND11,
FAM177A1, MEX3B, DUSP5, TNFRSF10A, GATAD2A, ZNF519, PDCD6IP, SUPT16H, PIN1, KCNK10, SOCS4, APC, CLCN7, TMEM120B, RASA1, CCAR1, CLTC, PJVK, MARF1, PAOX, POLR3C, DMWD, NAA30, CDK5, MRPS18B,
SEPTIN1, MVP, TNFAIP8, TIMM9, BTK, ERCC6L2, AP1B1, ABRACL, DGKA, NOXO1, DAZAP1, EIF3B, CTSS, RRBP1, MED31, MEX3C, ODAD4, NAXD, CRYL1, CUTA, MRPS30, EZR, AGK, DGCR6L, PIERCE2,
NKIRAS2, GSAP, DNAJB4, STAG1, ZWINT, SEPTIN5, SMPD3, MALT1, LTBP1, ZNF671, TPT1, MCTS1, TMEM38A, ARNT, SNX17, HLA-DPB1, EBP, MYPN, PRICKLE1, MICOS10-NBL1, RAD17, MYO1C, SLC11A2, CPAMD8, RAE1,
MYB, FREM2, NUDT17, EEF1G, ZSCAN20, RHOBTB1, SLC7A11, BANK1, ITIH1, C3orf38, GPANK1, UBE2I, APOLD1, DPEP2, PPP6C, MAB21L3, SKA3, GTF2B, STX16-NPEPL1, PRRG2, PLEKHM1, NINJ2, IRF1, TMEM135, ECH1,
HHATL, ARID4B, HTR3A, SLC15A3, ZNF706, HIRIP3, MYNN, TIFA, SYNM, HOPX, ARHGEF7, PRRC2C, PPP6R1, MYL12B, POMT2, NUFIP2, MBNL2, IK, KCTD20, MCFD2, NALCN, CENPA, HNRNPA0, GMEB2, CD86,
POLK, C17orf67, MTRF1L, CPEB2, INHBE, WDR87, SPAG5, GGT1, KDM6A, MRPL17, RSRC2, HFE, MAX, PPP5D1P, TPO, DMAC2L, PNISR, HEMK2, ZNF875, SSX2IP, MTCH1, SLC36A4, SLC25A4, CALD1, SEC63,
ATF3, ELOVL5, SRRM1, RNF14, ZC3H12C, SNRPA, RAB4B, CLASP2, MUL1, SLAMF7, ASXL1, NPPA, USP30, TRMT10B, RB1, GMFG, STMN3, ZGPAT, PRPF19, IKBKE, EIF2B5, COMMD7, COG4, SMC6, POLI,
DRC3, NABP2, PALB2, CCDC88A, ERP29, MTG2, UBQLN4, NCOA2, FZR1, ATP8A1, TRIM38, TNNI2, DNAH17, EEF1AKMT2, PIGG, NFIA, GFI1, OXNAD1, SSH2, IRGQ, VGLL2, IPO5, MAN1C1, WDR25, TGIF2,
TM9SF3, STARD7, YWHAZ, RSF1, DCLRE1B, ZNF35, SLC2A3, TP63, DDX46, SLC11A1, NUS1, M6PR, CNDP2, RIPPLY1, CEBPZ, NR4A2, NEK8, CNKSR3, IGLV6-57, RPS17, GNA12, TMEM156, PIK3CA, ZNF404, DCPH1,
VCPIP1, EEF1A2, TMEM138, PPP1R10, EEF1AKMT3, ADGRG5, MAP4K4, IL12RB1, ARSK, ACAD10, CXCR3, SNRPD3, MEMO1, MARCHF6, TMEM186, HIVEP2, TRIP12, FRYL, RBBP5, VDR, SEC23A, PPP4R2, NUP155, TBC1D19, HMMR,
TNRC18, ZCRB1, DHRS13, CD19, SLC12A4, TMEM79, GBF1, CD164, JUND, PLXNB2, SLC22A5, VMA22, E2F3, KRTAP4-5, PYCARD, MYBPHL, DDX1, PDE7B, UBE2V2, LONP2, SLC35D1, CIC, SLC22A23, DAP, METTL18,
TMCC2, HSF4, ADO, ZFP62, ARF4, CFDP1, MAP4K1, CBFB, SYAP1, CHMP2A, TGFB1I1, SLC2A4, GABPA, EML2, GDAP2, ANAPC1, MPP7, RPF2, LY6K, CYLD, PLEKHA8, IGKV2-30, GFM2, ZC3H15, CREB1,
ABLIM1, COL7A1, HERC5, CDC73, PSMD13, METTL9, RPL31
